Organism: Homo sapiens
Source: miEAA, GO Annotations indirect mature

microRNAs (624):
hsa-miR-6500-3p, hsa-miR-4492, hsa-miR-494-3p, hsa-miR-6840-3p, hsa-miR-1306-3p, hsa-miR-15b-5p, hsa-miR-4257, hsa-miR-548v, hsa-miR-1249-5p, hsa-miR-664a-3p, hsa-miR-1277-5p, hsa-miR-4502, hsa-miR-6782-5p, hsa-miR-599, hsa-miR-6864-5p, hsa-miR-203a-3p, hsa-miR-152-3p, hsa-miR-140-3p, hsa-miR-3159, hsa-miR-345-3p, hsa-miR-23b-3p, hsa-miR-8082, hsa-miR-3192-3p, hsa-miR-4719, hsa-miR-5694,
hsa-miR-1-3p, hsa-miR-302b-5p, hsa-miR-4493, hsa-miR-4731-5p, hsa-miR-3622b-5p, hsa-miR-6868-5p, hsa-miR-6832-5p, hsa-miR-181b-5p, hsa-miR-5688, hsa-miR-548av-5p, hsa-miR-603, hsa-miR-4270, hsa-miR-3606-3p, hsa-miR-130a-3p, hsa-miR-658, hsa-miR-3202, hsa-miR-4693-3p, hsa-miR-4761-5p, hsa-miR-34a-5p, hsa-miR-6859-5p, hsa-miR-6872-3p, hsa-miR-6783-5p, hsa-miR-296-3p, hsa-miR-3666, hsa-miR-6809-3p,
hsa-miR-185-5p, hsa-miR-548j-5p, hsa-miR-183-3p, hsa-miR-1295b-3p, hsa-miR-885-5p, hsa-miR-3973, hsa-miR-5695, hsa-miR-4482-5p, hsa-miR-4423-5p, hsa-miR-6827-3p, hsa-miR-302b-3p, hsa-miR-548ap-5p, hsa-miR-18a-5p, hsa-miR-144-3p, hsa-miR-526b-5p, hsa-miR-769-3p, hsa-miR-200a-3p, hsa-miR-590-3p, hsa-miR-4644, hsa-miR-8061, hsa-miR-6126, hsa-miR-6804-5p, hsa-miR-450b-3p, hsa-miR-16-5p, hsa-miR-2116-3p,
hsa-miR-548j-3p, hsa-miR-4753-3p, hsa-miR-548d-5p, hsa-miR-155-3p, hsa-miR-3916, hsa-miR-6787-3p, hsa-miR-2053, hsa-miR-498-5p, hsa-miR-6750-3p, hsa-miR-548x-5p, hsa-miR-8071, hsa-miR-92a-3p, hsa-miR-6870-5p, hsa-miR-605-3p, hsa-miR-6129, hsa-miR-4691-3p, hsa-miR-128-3p, hsa-miR-495-3p, hsa-miR-4701-5p, hsa-miR-766-5p, hsa-miR-3714, hsa-miR-214-5p, hsa-miR-147a, hsa-miR-4510, hsa-miR-548as-3p,
hsa-miR-3688-5p, hsa-miR-625-5p, hsa-miR-1281, hsa-miR-2682-5p, hsa-miR-548ay-3p, hsa-miR-4643, hsa-miR-4725-3p, hsa-miR-486-5p, hsa-miR-3671, hsa-miR-550b-3p, hsa-miR-4671-3p, hsa-miR-4659a-3p, hsa-miR-1307-3p, hsa-miR-548c-5p, hsa-miR-6501-5p, hsa-miR-592, hsa-miR-383-3p, hsa-miR-548ae-3p, hsa-miR-1243, hsa-miR-31-5p, hsa-miR-1825, hsa-miR-4306, hsa-miR-4262, hsa-miR-4505, hsa-miR-3652,
hsa-miR-5088-5p, hsa-miR-561-5p, hsa-miR-193a-3p, hsa-miR-539-5p, hsa-miR-6761-5p, hsa-miR-6851-5p, hsa-miR-6836-5p, hsa-miR-372-3p, hsa-miR-7152-5p, hsa-miR-493-5p, hsa-miR-137-3p, hsa-miR-6843-3p, hsa-miR-3664-5p, hsa-miR-4430, hsa-miR-6499-3p, hsa-miR-7846-3p, hsa-miR-548ar-5p, hsa-miR-3157-5p, hsa-miR-515-5p, hsa-miR-145-5p, hsa-miR-216b-5p, hsa-miR-654-3p, hsa-miR-181d-5p, hsa-miR-22-3p, hsa-miR-548aj-3p,
hsa-miR-155-5p, hsa-miR-6849-3p, hsa-miR-3929, hsa-miR-1298-5p, hsa-miR-548s, hsa-miR-6875-3p, hsa-miR-548ad-5p, hsa-miR-4670-3p, hsa-miR-26a-5p, hsa-miR-4649-3p, hsa-miR-335-3p, hsa-miR-548am-5p, hsa-miR-4768-3p, hsa-miR-4468, hsa-miR-2909, hsa-miR-4528, hsa-miR-4786-3p, hsa-miR-3150b-3p, hsa-miR-6515-3p, hsa-miR-588, hsa-miR-548a-5p, hsa-miR-5194, hsa-miR-181a-5p, hsa-miR-5696, hsa-miR-30a-3p,
hsa-miR-638, hsa-miR-762, hsa-miR-556-3p, hsa-miR-5582-5p, hsa-miR-302a-3p, hsa-miR-4443, hsa-miR-7976, hsa-miR-149-3p, hsa-miR-4524a-3p, hsa-miR-3184-5p, hsa-miR-6790-3p, hsa-miR-5585-3p, hsa-miR-4284, hsa-miR-6757-3p, hsa-miR-129-2-3p, hsa-miR-302d-3p, hsa-miR-340-5p, hsa-miR-4485-5p, hsa-miR-7160-5p, hsa-miR-501-3p, hsa-miR-621, hsa-miR-5011-5p, hsa-miR-548au-5p, hsa-miR-211-3p, hsa-miR-6805-3p,
hsa-miR-5195-3p, hsa-miR-3137, hsa-miR-548y, hsa-miR-519d-5p, hsa-miR-3689d, hsa-miR-5698, hsa-miR-513b-3p, hsa-miR-644a, hsa-miR-6780b-5p, hsa-miR-371b-3p, hsa-miR-548g-5p, hsa-miR-503-5p, hsa-miR-301b-3p, hsa-miR-205-5p, hsa-miR-323a-5p, hsa-miR-514a-5p, hsa-miR-4428, hsa-miR-548k, hsa-miR-513a-5p, hsa-miR-4276, hsa-miR-548h-5p, hsa-miR-5010-5p, hsa-miR-512-5p, hsa-miR-6890-3p, hsa-miR-4498,
hsa-miR-3158-3p, hsa-miR-637, hsa-miR-3650, hsa-let-7a-5p, hsa-miR-216a-5p, hsa-miR-181a-2-3p, hsa-miR-6847-5p, hsa-miR-548w, hsa-miR-3617-5p, hsa-miR-3175, hsa-miR-559, hsa-miR-4762-3p, hsa-miR-130b-3p, hsa-miR-130b-5p, hsa-miR-3663-3p, hsa-miR-660-5p, hsa-miR-454-3p, hsa-miR-504-5p, hsa-miR-4714-5p, hsa-miR-1303, hsa-miR-5196-5p, hsa-miR-6871-3p, hsa-miR-483-3p, hsa-miR-511-3p, hsa-miR-4309,
hsa-miR-3201, hsa-miR-4729, hsa-miR-548ab, hsa-miR-3125, hsa-miR-4739, hsa-miR-5591-3p, hsa-miR-8485, hsa-miR-206, hsa-miR-663a, hsa-miR-6734-5p, hsa-miR-7111-5p, hsa-miR-27a-3p, hsa-miR-548c-3p, hsa-miR-3194-3p, hsa-miR-4295, hsa-miR-302c-5p, hsa-miR-4635, hsa-miR-4753-5p, hsa-miR-105-5p, hsa-miR-6794-3p, hsa-miR-4465, hsa-miR-4705, hsa-miR-20b-3p, hsa-miR-940, hsa-miR-19b-3p,
hsa-miR-6895-3p, hsa-miR-4791, hsa-miR-744-5p, hsa-miR-4747-3p, hsa-miR-371a-5p, hsa-miR-195-5p, hsa-miR-150-5p, hsa-miR-942-5p, hsa-miR-4638-5p, hsa-miR-520h, hsa-miR-548p, hsa-miR-30d-3p, hsa-miR-101-3p, hsa-miR-6880-5p, hsa-miR-187-5p, hsa-miR-1296-5p, hsa-miR-922, hsa-miR-6736-3p, hsa-miR-4713-5p, hsa-miR-377-5p, hsa-miR-4756-5p, hsa-miR-29c-3p, hsa-miR-10b-5p, hsa-miR-548aq-3p, hsa-miR-7157-5p,
hsa-miR-455-3p, hsa-miR-548f-5p, hsa-miR-4723-5p, hsa-miR-4524b-3p, hsa-miR-4533, hsa-miR-4446-3p, hsa-miR-491-3p, hsa-miR-301a-3p, hsa-miR-548t-3p, hsa-miR-520g-3p, hsa-miR-6785-5p, hsa-miR-373-5p, hsa-miR-513c-3p, hsa-miR-502-3p, hsa-miR-7977, hsa-miR-223-3p, hsa-miR-624-5p, hsa-miR-1226-5p, hsa-miR-7847-3p, hsa-miR-744-3p, hsa-miR-34b-5p, hsa-miR-3135b, hsa-miR-6716-3p, hsa-miR-222-3p, hsa-miR-1972,
hsa-miR-885-3p, hsa-miR-210-3p, hsa-miR-193b-3p, hsa-let-7b-5p, hsa-miR-5682, hsa-miR-3915, hsa-miR-6808-5p, hsa-miR-5000-5p, hsa-miR-203a-5p, hsa-miR-5197-5p, hsa-miR-548ay-5p, hsa-miR-340-3p, hsa-miR-199a-5p, hsa-miR-190a-3p, hsa-miR-622, hsa-miR-6086, hsa-miR-3617-3p, hsa-miR-892b, hsa-miR-1275, hsa-miR-382-3p, hsa-miR-6516-5p, hsa-miR-6782-3p, hsa-miR-377-3p, hsa-miR-6797-5p, hsa-miR-548i,
hsa-miR-6132, hsa-miR-548ap-3p, hsa-miR-3189-3p, hsa-miR-6731-5p, hsa-miR-8054, hsa-miR-579-3p, hsa-miR-143-5p, hsa-miR-5091, hsa-miR-765, hsa-miR-641, hsa-miR-6754-5p, hsa-miR-490-3p, hsa-miR-192-5p, hsa-miR-597-5p, hsa-miR-125a-3p, hsa-miR-376c-3p, hsa-miR-7154-3p, hsa-miR-619-3p, hsa-miR-4747-5p, hsa-miR-9-5p, hsa-miR-484, hsa-miR-616-3p, hsa-miR-548am-3p, hsa-miR-4667-3p, hsa-miR-5001-5p,
hsa-miR-4310, hsa-miR-3910, hsa-miR-362-3p, hsa-miR-548ah-3p, hsa-miR-411-5p, hsa-miR-6515-5p, hsa-miR-491-5p, hsa-miR-148a-3p, hsa-miR-874-3p, hsa-miR-548ak, hsa-miR-3922-5p, hsa-miR-4264, hsa-miR-6856-5p, hsa-miR-6867-5p, hsa-miR-107, hsa-miR-4647, hsa-miR-3663-5p, hsa-miR-7853-5p, hsa-miR-449b-5p, hsa-miR-302d-5p, hsa-miR-6758-5p, hsa-miR-548b-5p, hsa-miR-1297, hsa-miR-3925-3p, hsa-miR-877-3p,
hsa-miR-6130, hsa-miR-4781-3p, hsa-miR-302f, hsa-miR-1471, hsa-miR-607, hsa-miR-29a-3p, hsa-miR-301b-5p, hsa-miR-761, hsa-miR-4426, hsa-miR-452-5p, hsa-miR-6807-5p, hsa-miR-8064, hsa-miR-532-3p, hsa-miR-320a-3p, hsa-miR-935, hsa-miR-548ae-5p, hsa-miR-888-5p, hsa-miR-4326, hsa-miR-5587-5p, hsa-miR-199a-3p, hsa-miR-767-5p, hsa-miR-34c-5p, hsa-miR-548x-3p, hsa-miR-488-5p, hsa-miR-190b-5p,
hsa-miR-1304-3p, hsa-miR-519e-5p, hsa-miR-214-3p, hsa-miR-197-3p, hsa-miR-670-3p, hsa-miR-3619-5p, hsa-miR-606, hsa-miR-6893-5p, hsa-miR-548at-3p, hsa-miR-378a-3p, hsa-miR-362-5p, hsa-miR-29b-2-5p, hsa-miR-34a-3p, hsa-miR-6825-5p, hsa-miR-6778-3p, hsa-miR-216a-3p, hsa-miR-15a-5p, hsa-miR-103a-3p, hsa-miR-4291, hsa-miR-384, hsa-miR-1266-3p, hsa-miR-7855-5p, hsa-miR-4290, hsa-miR-4436b-5p, hsa-miR-3681-3p,
hsa-miR-216b-3p, hsa-miR-4784, hsa-miR-506-3p, hsa-miR-6848-3p, hsa-miR-6883-5p, hsa-miR-3911, hsa-miR-1-5p, hsa-miR-4789-3p, hsa-miR-1236-3p, hsa-miR-6738-5p, hsa-miR-664b-3p, hsa-miR-34b-3p, hsa-miR-372-5p, hsa-miR-5691, hsa-miR-4534, hsa-miR-142-5p, hsa-miR-371b-5p, hsa-miR-3685, hsa-miR-513a-3p, hsa-miR-212-5p, hsa-miR-548aa, hsa-miR-29b-3p, hsa-miR-6127, hsa-miR-4435, hsa-miR-6834-5p,
hsa-miR-613, hsa-miR-449a, hsa-miR-5787, hsa-miR-124-3p, hsa-miR-574-5p, hsa-miR-500b-5p, hsa-miR-4680-3p, hsa-miR-6779-3p, hsa-miR-4282, hsa-miR-4256, hsa-miR-329-3p, hsa-miR-181c-5p, hsa-miR-199b-5p, hsa-miR-873-5p, hsa-miR-1827, hsa-miR-106a-3p, hsa-miR-524-5p, hsa-miR-301a-5p, hsa-miR-6747-5p, hsa-miR-25-3p, hsa-miR-424-5p, hsa-miR-6823-5p, hsa-miR-1914-3p, hsa-miR-504-3p, hsa-miR-5739,
hsa-miR-3161, hsa-miR-4441, hsa-miR-8085, hsa-miR-6509-3p, hsa-miR-24-3p, hsa-miR-548as-5p, hsa-miR-500b-3p, hsa-miR-221-3p, hsa-miR-1305, hsa-miR-548n, hsa-miR-545-3p, hsa-miR-6802-5p, hsa-miR-660-3p, hsa-miR-20a-5p, hsa-miR-218-5p, hsa-miR-615-3p, hsa-miR-376a-3p, hsa-miR-4311, hsa-miR-211-5p, hsa-miR-4760-5p, hsa-miR-423-3p, hsa-miR-567, hsa-miR-497-5p, hsa-miR-4762-5p, hsa-miR-431-5p,
hsa-miR-548bb-5p, hsa-miR-3198, hsa-miR-4726-3p, hsa-miR-3613-3p, hsa-miR-30a-5p, hsa-miR-1321, hsa-miR-3614-5p, hsa-miR-26b-5p, hsa-miR-4695-3p, hsa-miR-548l, hsa-miR-6884-5p, hsa-miR-133b, hsa-miR-6741-3p, hsa-miR-423-5p, hsa-miR-4665-5p, hsa-miR-378a-5p, hsa-miR-3928-3p, hsa-miR-4728-5p, hsa-miR-5186, hsa-miR-4724-5p, hsa-miR-20b-5p, hsa-miR-4662b, hsa-miR-466, hsa-miR-190a-5p, hsa-miR-1267,
hsa-miR-3130-5p, hsa-miR-4491, hsa-miR-5590-3p, hsa-miR-3613-5p, hsa-miR-4750-3p, hsa-miR-7843-3p, hsa-miR-191-5p, hsa-miR-6133, hsa-miR-195-3p, hsa-miR-766-3p, hsa-miR-21-5p, hsa-miR-4772-5p, hsa-miR-7849-3p, hsa-miR-4455, hsa-miR-27b-3p, hsa-miR-4657, hsa-miR-449c-5p, hsa-miR-616-5p, hsa-miR-541-5p, hsa-miR-548aj-5p, hsa-miR-3187-3p, hsa-miR-6856-3p, hsa-miR-186-3p, hsa-miR-646, hsa-miR-2681-5p,
hsa-miR-367-5p, hsa-miR-891a-3p, hsa-miR-551b-5p, hsa-miR-410-3p, hsa-miR-4772-3p, hsa-miR-3941, hsa-miR-376a-5p, hsa-miR-640, hsa-miR-6821-3p, hsa-miR-548o-5p, hsa-miR-3138, hsa-miR-6878-3p, hsa-miR-4722-5p, hsa-miR-4797-3p, hsa-miR-10a-5p, hsa-miR-764, hsa-miR-6507-5p, hsa-miR-665, hsa-miR-361-5p, hsa-miR-215-5p, hsa-miR-335-5p, hsa-miR-30e-3p, hsa-miR-6800-5p, hsa-miR-2054, hsa-miR-148b-3p,
hsa-miR-122-5p, hsa-miR-6894-5p, hsa-miR-373-3p, hsa-miR-548aq-5p, hsa-miR-6873-5p, hsa-miR-219a-2-3p, hsa-miR-3934-5p, hsa-miR-200c-3p, hsa-miR-5585-5p, hsa-miR-98-5p, hsa-miR-8080, hsa-miR-129-5p, hsa-miR-485-5p, hsa-miR-6838-5p, hsa-miR-1179, hsa-miR-342-3p, hsa-miR-4271, hsa-miR-6801-5p, hsa-miR-4478, hsa-miR-4717-5p, hsa-miR-4525, hsa-miR-711, hsa-miR-4659b-3p, hsa-miR-876-3p

microRNA set: cyclin-dependent protein serine/threonine kinase activity (GO:0004693)
